Term: ICD10:E232
Species: Homo sapiens
Database: DISEASES (Jensen lab), knowledge channel; confidence from 1 to 5

Genes annotated directly (4):
- AVP (arginine vasopressin): confidence 5, MedlinePlus | confidence 4, UniProtKB-KW
- AVPR2 (arginine vasopressin receptor 2): confidence 5, MedlinePlus | confidence 4, UniProtKB-KW
- AQP2 (aquaporin 2): confidence 5, MedlinePlus | confidence 4, UniProtKB-KW
- WFS1 (wolframin ER transmembrane glycoprotein): confidence 4, UniProtKB-KW
